Organism: Rattus norvegicus
Source: Rat Genome Database disease ontology annotations
Evidence codes: ISO sequence orthology

Genes annotated directly (1):
- Slc5a6 (solute carrier family 5 member 6): ISO from OMIM; ISO from ClinVar PMID:25741868

Disease: PERIPHERAL MOTOR NEUROPATHY, CHILDHOOD-ONSET, BIOTIN-RESPONSIVE
This disease is an autosomal recessive disorder characterized predominantly by the onset of distal muscle weakness and atrophy late in the first decade of life. The disorder predominantly affects the upper limbs and hands, resulting in difficulties with fine motor skills. Electrophysiologic studies and muscle biopsy are consistent with chronic denervation with axonal and demyelinating features. Sensation is intact, and patients have normal cognitive development. Treatment with biotin, pantothenic acid, and lipoic acid may result in clinical improvement.
Identifier: DOID:9003994
Synonyms: COMNB
Parent terms: is a motor peripheral neuropathy
